Relations of Homo sapiens HNF1B in curated interaction databases, through Pathway Commons

HNF1B interacts with ARID1A (IntAct/BioGRID) [PMID 35140242]; ARID1B (IntAct/BioGRID) [PMID 35140242]; ARID2 (IntAct/BioGRID) [PMID 35140242]; ARID3A (IntAct/BioGRID) [PMID 35140242]; ARID3B (IntAct/BioGRID) [PMID 35140242]; ARID4B (IntAct/BioGRID) [PMID 35140242]; ARID5B (IntAct/BioGRID) [PMID 35140242]; ASF1A (IntAct/BioGRID) [PMID 35140242]; ASXL2 (IntAct/BioGRID) [PMID 35140242]; ATF1 (BioGRID/HPRD) [PMID 9671480]; ATF7IP (IntAct/BioGRID) [PMID 35140242]; ATXN1 (IntAct/BioGRID) [PMID 35140242]; ATXN1L (IntAct/BioGRID) [PMID 35140242]; BAP1 (IntAct/BioGRID) [PMID 35140242]; BCL7A (IntAct/BioGRID) [PMID 35140242]; BCL7C (IntAct/BioGRID) [PMID 35140242]; BCL9 (IntAct/BioGRID) [PMID 35140242]; BCLAF1 (BioGRID) [PMID 27684187]; BCOR (IntAct/BioGRID) [PMID 35140242]; BICRA (IntAct/BioGRID) [PMID 35140242]; BMP4 (BioGRID) [PMID 27684187]; BPIFA1 (IntAct/BioGRID) [PMID 32296183]; BPTF (IntAct/BioGRID) [PMID 35140242]; BRD7 (IntAct/BioGRID) [PMID 35140242]; BRMS1 (IntAct/BioGRID) [PMID 35140242].
HNF1B interacts with BRMS1L (IntAct/BioGRID) [PMID 35140242]; C10orf55 (IntAct/BioGRID) [PMID 32296183]; CABIN1 (IntAct/BioGRID) [PMID 35140242]; CHD7 (IntAct/BioGRID) [PMID 35140242]; CIC (IntAct/BioGRID) [PMID 35140242]; CLIC1 (BioGRID) [PMID 27684187]; CREB1 (BioGRID) [PMID 9671480]; CREBBP (IntAct/BioGRID/HPRD) [PMID 15509593, 35140242]; CRX (IntAct/BioGRID) [PMID 32296183]; CSNK1A1 (BioGRID) [PMID 27684187]; CTNNB1 (BioGRID) [PMID 27684187]; CUX1 (IntAct/BioGRID) [PMID 35140242]; DACH1 (IntAct/BioGRID) [PMID 35140242]; DNTTIP1 (IntAct/BioGRID) [PMID 35140242]; DPF1 (IntAct/BioGRID) [PMID 35140242]; DPF2 (IntAct/BioGRID) [PMID 35140242]; EIF4A3 (BioGRID) [PMID 27684187]; EP300 (IntAct/BioGRID) [PMID 35140242]; EP400 (IntAct/BioGRID) [PMID 35140242]; EPC1 (IntAct/BioGRID) [PMID 35140242]; EWSR1 (BioGRID) [PMID 27684187]; EYA4 (IntAct/BioGRID) [PMID 35140242]; FOXC1 (IntAct/BioGRID) [PMID 35140242]; FOXK2 (IntAct/BioGRID) [PMID 35140242]; FOXP1 (IntAct/BioGRID) [PMID 35140242].
HNF1B interacts with GATAD1 (IntAct/BioGRID) [PMID 35140242]; GFPT2 (IntAct/BioGRID) [PMID 35140242]; GPS2 (IntAct/BioGRID) [PMID 35140242]; GSE1 (IntAct/BioGRID) [PMID 35140242]; H3C1 (BioGRID) [PMID 11242053]; H3C10 (BioGRID) [PMID 11242053]; H3C11 (BioGRID) [PMID 11242053]; H3C12 (BioGRID) [PMID 11242053]; H3C2 (BioGRID) [PMID 11242053]; H3C3 (BioGRID) [PMID 11242053]; H3C4 (BioGRID) [PMID 11242053]; H3C6 (BioGRID) [PMID 11242053]; H3C7 (BioGRID) [PMID 11242053]; H3C8 (BioGRID) [PMID 11242053]; HIRA (IntAct/BioGRID) [PMID 35140242]; HIVEP1 (IntAct/BioGRID) [PMID 35140242]; HMBOX1 (BioGRID) [PMID 27684187]; HMG20A (IntAct/BioGRID) [PMID 35140242]; HMG20B (IntAct/BioGRID) [PMID 35140242]; HNF1A (IntAct/BioGRID/HPRD) [PMID 2044952, 10484768, 33961781, 35140242]; HNF4A (BIND) [PMID 14988562]; HSPA5 (BioGRID) [PMID 27684187]; ING1 (IntAct/BioGRID) [PMID 35140242]; ING2 (IntAct/BioGRID) [PMID 35140242]; ING3 (IntAct/BioGRID) [PMID 35140242].
HNF1B interacts with KAT6A (BioGRID) [PMID 35140242]; KDM2B (IntAct/BioGRID) [PMID 35140242]; KDM6A (IntAct/BioGRID) [PMID 35140242]; KMT2C (IntAct/BioGRID) [PMID 35140242]; KMT2D (IntAct/BioGRID) [PMID 35140242]; KRTAP26-1 (IntAct/BioGRID) [PMID 32296183]; LDB1 (IntAct/BioGRID) [PMID 35140242]; LHX4 (BioGRID) [PMID 35140242]; LIN54 (IntAct/BioGRID) [PMID 35140242]; LIN9 (IntAct/BioGRID) [PMID 35140242]; MAML1 (IntAct/BioGRID) [PMID 35140242]; MBD6 (IntAct/BioGRID) [PMID 35140242]; MEF2D (IntAct/BioGRID) [PMID 35140242]; MGA (IntAct/BioGRID) [PMID 35140242]; MIDEAS (IntAct/BioGRID) [PMID 35140242]; MLLT10 (IntAct/BioGRID) [PMID 32296183]; MLLT6 (IntAct/BioGRID) [PMID 35140242]; MORC4 (IntAct/BioGRID) [PMID 35140242]; NCOA2 (IntAct/BioGRID) [PMID 35140242]; NCOA3 (IntAct/BioGRID) [PMID 35140242]; NCOR1 (IntAct/BioGRID) [PMID 35140242]; NCOR2 (IntAct/BioGRID) [PMID 35140242]; NFIA (IntAct/BioGRID) [PMID 35140242]; NFIB (IntAct/BioGRID) [PMID 35140242]; NFRKB (IntAct/BioGRID) [PMID 35140242].
HNF1B interacts with NIPBL (IntAct/BioGRID) [PMID 35140242]; NR2C1 (IntAct/BioGRID) [PMID 35140242]; NUP35 (BioGRID) [PMID 32344865]; OTUD3 (BioGRID) [PMID 35675826]; OTX2 (IntAct/BioGRID) [PMID 32296183]; OXER1 (IntAct/BioGRID) [PMID 32296183]; PAGR1 (IntAct/BioGRID) [PMID 35140242]; PARP1 (BioGRID) [PMID 27684187]; PAX2 (BioGRID) [PMID 35140242]; PAX5 (BioGRID) [PMID 35140242]; PAX6 (BioGRID) [PMID 35140242]; PAX7 (BioGRID) [PMID 35140242]; PAX8 (BioGRID) [PMID 35140242]; PAXIP1 (IntAct/BioGRID) [PMID 35140242]; PBRM1 (IntAct/BioGRID) [PMID 35140242]; PCBD1 (IntAct/BioGRID) [PMID 20211142, 27684187, 32296183, 33961781, 35140242]; PCBD2 (IntAct/BioGRID) [PMID 33961781, 35140242]; PCBP1 (BioGRID) [PMID 27684187]; PCGF1 (IntAct/BioGRID) [PMID 35140242]; PCMT1 (IntAct/BioGRID) [PMID 35140242]; PIAS1 (IntAct/BioGRID) [PMID 35140242]; POGZ (IntAct/BioGRID) [PMID 35140242]; POLH (IntAct/BioGRID) [PMID 35140242]; POU6F2 (IntAct/BioGRID) [PMID 32296183]; PRDM1 (BioGRID) [PMID 35140242].
HNF1B interacts with PROSER1 (IntAct/BioGRID) [PMID 35140242]; PRR12 (IntAct/BioGRID) [PMID 35140242]; PRRC2B (IntAct/BioGRID) [PMID 35140242]; QSER1 (IntAct/BioGRID) [PMID 35140242]; RBBP5 (IntAct/BioGRID) [PMID 35140242]; RCOR1 (IntAct/BioGRID) [PMID 35140242]; RING1 (IntAct/BioGRID) [PMID 35140242]; RPA2 (BioGRID) [PMID 27684187]; RPL18 (BioGRID) [PMID 27684187]; RPL27A (BioGRID) [PMID 27684187]; RPL35A (BioGRID) [PMID 27684187]; RPL7 (BioGRID) [PMID 27684187]; RUVBL1 (BioGRID) [PMID 27684187]; RUVBL2 (BioGRID) [PMID 27684187]; RYBP (IntAct/BioGRID) [PMID 35140242]; SAP130 (IntAct/BioGRID) [PMID 35140242]; SATB1 (IntAct/BioGRID) [PMID 35140242]; SATB2 (IntAct/BioGRID) [PMID 35140242]; SINHCAF (IntAct/BioGRID) [PMID 35140242]; SIX4 (IntAct/BioGRID) [PMID 35140242]; SMARCA2 (IntAct/BioGRID) [PMID 35140242]; SMARCC1 (IntAct/BioGRID) [PMID 35140242]; SMARCD1 (IntAct/BioGRID) [PMID 35140242]; SMARCD3 (IntAct/BioGRID) [PMID 35140242]; SOX10 (BioGRID) [PMID 35140242].
HNF1B interacts with SOX13 (IntAct/BioGRID) [PMID 35140242]; SOX15 (BioGRID) [PMID 35140242]; SOX17 (BioGRID) [PMID 35140242]; SOX2 (BioGRID) [PMID 35140242]; SOX5 (BioGRID) [PMID 35140242]; SOX6 (BioGRID) [PMID 35140242]; SOX9 (BioGRID) [PMID 35140242]; SP7 (BioGRID) [PMID 35140242]; SSBP1 (IntAct/BioGRID) [PMID 35140242]; SUDS3 (IntAct/BioGRID) [PMID 35140242]; SUMO2 (IntAct/BioGRID) [PMID 35140242]; TBL1X (IntAct/BioGRID) [PMID 35140242]; TBR1 (BioGRID) [PMID 35140242]; TCF7L2 (IntAct/BioGRID) [PMID 35140242]; TCOF1 (BioGRID) [PMID 27684187]; TET2 (IntAct/BioGRID) [PMID 35140242]; TGFB1 (BioGRID) [PMID 27684187]; THRAP3 (BioGRID) [PMID 27684187]; TLE1 (IntAct/BioGRID) [PMID 35140242]; TLE3 (IntAct/BioGRID) [PMID 35140242]; TLE5 (IntAct/BioGRID) [PMID 35140242]; TLX2 (BioGRID) [PMID 35140242]; TLX3 (BioGRID) [PMID 35140242]; TMPO (BioGRID) [PMID 27684187]; TRIM24 (IntAct/BioGRID) [PMID 35140242].
HNF1B interacts with TRIM37 (BioGRID) [PMID 32908313]; TRPS1 (IntAct/BioGRID) [PMID 35140242]; TRRAP (IntAct/BioGRID) [PMID 35140242]; UACA (BioGRID) [PMID 27684187]; UBN1 (IntAct/BioGRID) [PMID 35140242]; UBN2 (IntAct/BioGRID) [PMID 35140242]; UFSP1 (IntAct/BioGRID) [PMID 32296183]; USP54 (IntAct/BioGRID) [PMID 32296183]; VAC14 (IntAct/BioGRID) [PMID 32296183]; WIZ (IntAct/BioGRID) [PMID 35140242]; XRCC6 (BioGRID) [PMID 27684187]; YAP1 (BioGRID) [PMID 27684187]; YY1 (IntAct/BioGRID) [PMID 35140242]; ZEB1 (IntAct/BioGRID) [PMID 35140242]; ZEB2 (IntAct/BioGRID) [PMID 35140242]; ZFHX3 (IntAct/BioGRID) [PMID 35140242]; ZFHX4 (IntAct/BioGRID) [PMID 35140242]; ZMYM4 (IntAct/BioGRID) [PMID 35140242]; ZNF217 (IntAct/BioGRID) [PMID 35140242]; ZNF260 (IntAct/BioGRID) [PMID 35140242]; ZNF281 (IntAct/BioGRID) [PMID 35140242]; ZNF536 (IntAct/BioGRID) [PMID 35140242]; ZNF608 (IntAct/BioGRID) [PMID 35140242]; ZNF609 (IntAct/BioGRID) [PMID 35140242].